Phenotype: decreased protein polyubiquitination during vegetative growth
Species: Schizosaccharomyces pombe
Database: PomBase single-locus phenotype annotations
Description: A cellular process phenotype observed in the vegetative growth phase of the life cycle in which the occurrence of polyubiquitination of one or more specific proteins, or of specific protein sites, is decreased.
Identifier: FYPO:0004102
Synonyms: decreased protein multiubiquitination during vegetative growth; decreased protein polyubiquitinylation during vegetative growth; decreased protein polyubiquitylation during vegetative growth; reduced protein polyubiquitination during vegetative growth
Parent terms: is a abnormal protein ubiquitination during vegetative growth

Genes whose perturbation gives this phenotype (6):
- pop1 (cullin 1 adaptor protein Pop1): pop1delta (deletion, Western blot assay) PMID:9203581
- ubc4 (ubiquitin-conjugating enzyme Ubc4): ubc4-P61S (amino_acid_mutation, Not assayed or wild type, Western blot assay) PMID:12724408
- pxd1 (protein Pdx1): pxd1-PIP5A (amino_acid_mutation, Not assayed or wild type, Western blot assay) PMID:32692737; pxd1-PIP4A (amino_acid_mutation, Not assayed or wild type, Western blot assay) PMID:32692737
- mes1 (protein Mes1): mes1-DK (unknown, Not assayed or wild type, Western blot assay) PMID:18331722
- apc15 (anaphase-promoting complex platform subcomplex scaffold subunit Apc15): apc15delta (deletion, gel electrophoresis) PMID:28366744
- cdt2 (WD repeat protein Cdt2): cdt2delta (deletion, Western blot assay) PMID:32692737
